microRNA set: tricarboxylic acid metabolic process (GO:0072350)
Species: Mus musculus
Database: miEAA, GO Annotations indirect mature

microRNAs (12):
- mmu-miR-15a-5p
- mmu-miR-329-3p
- mmu-miR-342-3p
- mmu-miR-362-3p
- mmu-miR-377-3p
- mmu-miR-466f-3p
- mmu-miR-466i-3p
- mmu-miR-466q
- mmu-miR-467f
- mmu-miR-669c-3p
- mmu-miR-7001-3p
- mmu-miR-758-3p
